Organism: Gallus gallus
Source: Gene Ontology annotations
Aspect: biological process
Evidence codes: IEA electronic annotation; IEP expression pattern; ISS sequence or structural similarity

Genes annotated directly (2):
- SOX9 (SRY-box 9): involved in, IEP PMID:8787755; IEA
- TCF21 (transcription factor 21): involved in, ISS

Genes annotated directly: involved in, IEA (6):
TMEM59L, PAX2, BMP4, WT1, HS3ST3A1, LHX1

Further genes annotated to more specific terms (1):
- FGF1 (fibroblast growth factor 1)

GO term: branching involved in ureteric bud morphogenesis
The process in which the branching structure of the ureteric bud is generated and organized. The ureteric bud is an epithelial tube that grows out from the metanephric duct. The bud elongates and branches to give rise to the ureter and kidney collecting tubules.
Identifier: GO:0001658
Synonyms: ureteric bud branching
Parent terms: is a branching morphogenesis of an epithelial tube; part of ureteric bud morphogenesis
Child terms with annotated genes: branch elongation involved in ureteric bud branching (1)
